congenital disorder of glycosylation type IIm
Homo sapiens, Rat Genome Database disease ontology annotations

A congenital disorder of glycosylation type II that is characterized by infantile onset seizures, hypsarrhythmia, hypotonia, and severe intellectual disability with lack of speech and that has material basis in X-linked dominant inheritance of hemizygous or heterozygous mutation in the SLC35A2 gene on chromosome Xp11.23.

Identifier: DOID:0070265
Synonyms: CDG2M; CDG IIm; CDGIIm; CDG syndrome type IIm; congenital disorder of glycosylation type 2M; DEE22
Parent terms: is a congenital disorder of glycosylation type II; is a early infantile epileptic encephalopathy; is a X-linked dominant disease; is a developmental and epileptic encephalopathy
Evidence codes: IAGP association of genotype and phenotype

Genes annotated directly (2):
- SLC35A2 (solute carrier family 35 member A2): IAGP from ClinVar; IAGP from OMIM; IAGP from ClinVar PMID:23561849; 3 more
- SSX1 (SSX family member 1): IAGP from ClinVar PMID:28492532
